SRPRB (Homo sapiens): relations recorded in curated interaction databases

SRPRB interacts with ACAA1 (BioGRID) [PMID 22939629]; ACE2 (BioGRID) [PMID 36057605]; ADRB2 (BioGRID) [PMID 23798571]; ALK (IntAct/BioGRID) [PMID 35384245]; ALPK3 (IntAct/BioGRID) [PMID 30021884]; AMFR (BioGRID) [PMID 21343306]; ANKRD46 (BioGRID) [PMID 35271311]; ANKRD55 (BioGRID) [PMID 31620119]; ANLN (BioGRID) [PMID 31586073]; AP3S1 (BioGRID) [PMID 26186194]; ARF5 (IntAct/BioGRID) [PMID 26186194, 28514442, 33961781]; ARF6 (IntAct) [PMID 17353931]; ARFRP1 (BioGRID) [PMID 35844135]; ARHGAP36 (IntAct/BioGRID) [PMID 32203420]; ARHGEF10L (BioGRID) [PMID 32203420]; ARL5A (BioGRID) [PMID 35844135]; ARL5B (IntAct/BioGRID) [PMID 26186194, 28514442, 33961781]; ARL8B (IntAct/BioGRID) [PMID 26186194, 28514442, 33961781]; ATG16L1 (BioGRID) [PMID 30196744]; ATL3 (IntAct/BioGRID) [PMID 26496610]; ATP12A (IntAct/BioGRID) [PMID 26186194, 28514442, 33961781]; ATP2A1 (BioGRID) [PMID 34079125]; ATP2A3 (IntAct/BioGRID) [PMID 26186194, 28514442, 33961781]; ATP2B2 (IntAct/BioGRID) [PMID 26186194, 28514442, 33961781]; AXL (IntAct/BioGRID) [PMID 35384245].
SRPRB interacts with BET1 (IntAct/BioGRID) [PMID 29568061]; BIRC3 (BioGRID) [PMID 30948266]; BNIP1 (IntAct/BioGRID) [PMID 26186194, 28514442, 33961781]; BRF2 (IntAct) [PMID 17353931]; C6orf120 (IntAct/BioGRID) [PMID 26186194, 28514442, 33961781]; CA9 (BioGRID) [PMID 23181366]; CANX (IntAct/BioGRID) [PMID 29568061, 35271311]; CAPRIN1 (BioGRID) [PMID 35271311]; CAPZB (BioGRID) [PMID 35271311]; CASP4 (IntAct/BioGRID) [PMID 17353931]; CCDC47 (BioGRID) [PMID 35271311]; CCDC6 (BioGRID) [PMID 35384245]; CCDC8 (BioGRID) [PMID 24711643]; CCNF (BioGRID) [PMID 36114006]; CD320 (BioGRID) [PMID 26186194, 33961781]; CDC42 (BioGRID) [PMID 31871319]; CDK5RAP3 (IntAct/BioGRID/HPRD) [PMID 16169070, 26186194, 28514442, 33961781]; CDS2 (BioGRID) [PMID 35271311]; CFTR (IntAct) [PMID 36012204]; CLEC16A (BioGRID) [PMID 36538041]; CLUAP1 (BioGRID) [PMID 29615496]; CTDNEP1 (IntAct/BioGRID) [PMID 26186194, 28514442, 33961781]; CTSS (BioGRID) [PMID 34709727]; CUEDC1 (BioGRID) [PMID 26186194]; CUL3 (IntAct/BioGRID) [PMID 21145461, 35563538].
SRPRB interacts with CYP2C9 (BioGRID) [PMID 34079125]; CYP51A1 (BioGRID) [PMID 26186194]; DAD1 (BioGRID) [PMID 35271311]; DCAKD (IntAct/BioGRID) [PMID 26186194, 28514442]; DDOST (BioGRID) [PMID 35271311]; DDRGK1 (IntAct/BioGRID) [PMID 26186194, 28514442, 32807901, 33961781]; DERL1 (BioGRID) [PMID 34079125]; DHRS7 (IntAct/BioGRID) [PMID 26186194, 28514442, 33961781]; DNAJC1 (BioGRID) [PMID 33957083]; DNAJC16 (BioGRID) [PMID 33957083]; DNAJC25 (BioGRID) [PMID 33957083]; DUSP6 (BioGRID) [PMID 28675297]; DUSP7 (BioGRID) [PMID 28675297]; EFTUD2 (BioGRID) [PMID 28515276]; EGFR (BioGRID) [PMID 24797263]; EGLN3 (BioGRID) [PMID 26972000]; EIF6 (IntAct) [PMID 17353931]; ELAVL1 (BioGRID) [PMID 19322201]; ELOVL5 (BioGRID) [PMID 34079125]; EMB (IntAct/BioGRID) [PMID 26186194, 28514442, 33961781]; EMD (BioGRID) [PMID 34079125]; EPHA2 (BioGRID) [PMID 36736316]; EPHB2 (BioGRID) [PMID 36736316]; EPHB4 (BioGRID) [PMID 36736316]; EPHX1 (IntAct/BioGRID) [PMID 26186194, 28514442, 33961781].
SRPRB interacts with ERBB2 (IntAct/BioGRID) [PMID 35384245]; ERGIC1 (BioGRID) [PMID 34079125]; ERLIN2 (IntAct/BioGRID) [PMID 21343306]; ESR1 (BioGRID) [PMID 33731348]; ESR2 (BioGRID) [PMID 29509190]; EVC2 (IntAct/BioGRID) [PMID 26638075]; EZH2 (BioGRID) [PMID 36517590]; FAF1 (BioGRID) [PMID 28443643]; FBXO6 (BioGRID) [PMID 22268729]; FDFT1 (BioGRID) [PMID 26186194, 33961781]; FGF11 (BioGRID) [PMID 28027390]; FGFR3 (IntAct/BioGRID) [PMID 35384245]; FLT1 (IntAct/BioGRID) [PMID 35384245]; FLT3 (IntAct/BioGRID) [PMID 35384245]; FLT4 (IntAct/BioGRID) [PMID 35384245]; FTSJ1 (IntAct) [PMID 17353931]; G3BP1 (IntAct) [PMID 34901782]; GHDC (IntAct/BioGRID) [PMID 26186194, 28514442]; GJD3 (BioGRID) [PMID 34079125]; GOSR1 (IntAct/BioGRID) [PMID 28514442]; GSPT1 (BioGRID) [PMID 35271311]; GSTK1 (IntAct) [PMID 17353931]; H4C1 (BioGRID) [PMID 30804502]; H4C11 (BioGRID) [PMID 30804502]; H4C12 (BioGRID) [PMID 30804502].
SRPRB interacts with H4C13 (BioGRID) [PMID 30804502]; H4C14 (BioGRID) [PMID 30804502]; H4C15 (BioGRID) [PMID 30804502]; H4C16 (BioGRID) [PMID 30804502]; H4C2 (BioGRID) [PMID 30804502]; H4C3 (BioGRID) [PMID 30804502]; H4C4 (BioGRID) [PMID 30804502]; H4C5 (BioGRID) [PMID 30804502]; H4C6 (BioGRID) [PMID 30804502]; H4C8 (BioGRID) [PMID 30804502]; H4C9 (BioGRID) [PMID 30804502]; HIF1A (BioGRID) [PMID 27320910]; HIF1AN (BioGRID) [PMID 26972000]; HMGCR (BioGRID) [PMID 26186194]; HMOX1 (IntAct/BioGRID) [PMID 26186194, 28514442, 33961781]; HNF4A (BIND) [PMID 14988562]; HRAS (IntAct) [PMID 30194290]; HSD17B11 (BioGRID) [PMID 34079125]; HSD17B12 (BioGRID) [PMID 24981860]; HSD3B7 (BioGRID) [PMID 34079125]; IFITM3 (IntAct/BioGRID) [PMID 30833792]; IGF1R (IntAct/BioGRID) [PMID 35384245]; ILK (IntAct) [PMID 17353931]; INSR (IntAct/BioGRID) [PMID 35384245]; INSRR (IntAct/BioGRID) [PMID 35384245].
SRPRB interacts with JMJD4 (IntAct/BioGRID) [PMID 24981860]; JUN (IntAct) [PMID 25609649]; KATNA1 (IntAct/BioGRID) [PMID 26496610]; KIF14 (BioGRID) [PMID 31586073]; KIF23 (BioGRID) [PMID 31586073]; KPNA5 (IntAct) [PMID 25158218]; KRAS (IntAct/BioGRID) [PMID 30194290]; LAMP1 (IntAct/BioGRID) [PMID 29568061]; LAMP2 (BioGRID) [PMID 34079125]; LEMD3 (BioGRID) [PMID 26186194]; LMBR1L (BioGRID) [PMID 31073040]; LMNA (IntAct/BioGRID) [PMID 22412018, 29568061]; LRP11 (IntAct/BioGRID) [PMID 26186194, 28514442, 33961781]; LRRC59 (BioGRID) [PMID 34079125]; LRRK2 (IntAct) [PMID 31046837]; MAD2L2 (BioGRID) [PMID 26186194, 30154076]; MAGEA6 (IntAct) [PMID 17353931]; MAGED1 (IntAct) [PMID 17353931]; MARCKS (BioGRID) [PMID 34079125]; MERTK (IntAct/BioGRID) [PMID 35384245]; METAP2 (BioGRID) [PMID 35271311]; MIA2 (IntAct/BioGRID) [PMID 26186194, 28514442, 33961781]; MIA3 (IntAct/BioGRID) [PMID 26186194, 28514442, 33961781]; MRPL14 (BioGRID) [PMID 22939629]; MRPS28 (BioGRID) [PMID 22939629].
SRPRB interacts with MRPS31 (BioGRID) [PMID 22939629]; MRRF (BioGRID) [PMID 22939629]; MTARC1 (IntAct/BioGRID) [PMID 26186194, 28514442, 33961781]; MYC (BioGRID) [PMID 29467282]; NABP2 (BioGRID) [PMID 22939629]; NCAPD3 (IntAct) [PMID 29028794]; NCSTN (IntAct/BioGRID) [PMID 26496610]; NDN (IntAct/BioGRID) [PMID 17353931]; NFKBIB (IntAct) [PMID 14743216]; NOD2 (IntAct/BioGRID) [PMID 30833792]; NPC1 (BioGRID) [PMID 33144569]; NPTN (BioGRID) [PMID 33961781]; NR2C2 (BioGRID) [PMID 30463901]; NRAS (IntAct/BioGRID) [PMID 30194290]; NTRK1 (BioGRID) [PMID 25921289]; NTRK3 (IntAct/BioGRID) [PMID 35384245]; OCLN (BioGRID) [PMID 33961781]; OSMR (BioGRID) [PMID 33961781]; OTUB1 (IntAct/BioGRID) [PMID 26752685]; OTULINL (BioGRID) [PMID 31056421]; PANX1 (BioGRID) [PMID 34079125]; PBX1 (BioGRID) [PMID 33961781]; PBX2 (IntAct/BioGRID) [PMID 28514442, 33961781]; PCK1 (BioGRID) [PMID 21726808]; PCM1 (BioGRID) [PMID 35384245].
SRPRB interacts with PDE3B (BioGRID) [PMID 26186194]; PDGFRB (IntAct/BioGRID) [PMID 35384245]; PDZD8 (IntAct/BioGRID) [PMID 26186194, 28514442, 33961781]; PFN1 (BioGRID) [PMID 22939629]; PGRMC1 (BioGRID) [PMID 35271311]; PHB1 (BioGRID) [PMID 27025967]; PHLDA3 (IntAct) [PMID 17353931]; PIN4 (BioGRID) [PMID 22939629]; PLAA (IntAct/BioGRID) [PMID 26186194, 28514442, 33961781]; PLEKHA4 (BioGRID) [PMID 31091453]; PLGRKT (IntAct) [PMID 29568061]; PMAIP1 (BioGRID) [PMID 32913203]; POMK (IntAct/BioGRID) [PMID 32707033]; POR (BioGRID) [PMID 26186194]; PPIF (BioGRID) [PMID 22939629]; PPP6R1 (IntAct/BioGRID) [PMID 24255178]; PQBP1 (BioGRID) [PMID 22939629]; PREB (BioGRID) [PMID 33961781]; PRKN (BioGRID) [PMID 32929329, 35256949]; PSEN1 (IntAct/BioGRID) [PMID 25959826]; PSPC1 (BioGRID) [PMID 35271311]; PTP4A3 (IntAct/BioGRID) [PMID 17353931]; PTPN1 (BioGRID) [PMID 32877691]; PTPRO (BioGRID) [PMID 27432908]; PTRH2 (BioGRID) [PMID 29568061].
SRPRB interacts with RAB11A (IntAct/BioGRID) [PMID 29568061]; RAB13 (BioGRID) [PMID 26186194]; RAB18 (BioGRID) [PMID 26186194]; RAB4A (BioGRID) [PMID 37232246]; RAB6A (BioGRID) [PMID 26186194]; RAB7A (BioGRID) [PMID 34432599]; RAB8A (IntAct/BioGRID) [PMID 26186194, 28514442, 33961781]; RAC1 (BioGRID) [PMID 31871319]; RAC2 (BioGRID) [PMID 31871319]; RAC3 (BioGRID) [PMID 31871319]; RAF1 (BioGRID) [PMID 36244648]; RBM8A (BioGRID) [PMID 35271311]; RBMS1 (BioGRID) [PMID 22939629]; RCHY1 (BioGRID) [PMID 18344599]; RDH11 (BioGRID) [PMID 26186194]; RECQL4 (BioGRID) [PMID 29229926]; REEP5 (BioGRID) [PMID 34079125]; RER1 (BioGRID) [PMID 35271311]; RET (IntAct/BioGRID) [PMID 35384245]; RETSAT (BioGRID) [PMID 33961781]; RFX5 (BioGRID) [PMID 22939629]; RHEB (IntAct/BioGRID) [PMID 28514442, 33961781]; RHOA (BioGRID) [PMID 31871319]; RHOC (BioGRID) [PMID 31871319]; RHOD (BioGRID) [PMID 31871319].
SRPRB interacts with RHOF (BioGRID) [PMID 31871319]; RHOG (BioGRID) [PMID 31871319]; RHOH (BioGRID) [PMID 31871319]; RHOJ (BioGRID) [PMID 31871319]; RHOV (BioGRID) [PMID 31871319]; RIDA (BioGRID) [PMID 22939629]; RIN3 (IntAct/BioGRID) [PMID 32552912]; RMC1 (IntAct/BioGRID) [PMID 33144569]; RMDN3 (BioGRID) [PMID 32877691]; RMND1 (IntAct/BioGRID) [PMID 26186194, 28514442, 33961781]; RND2 (BioGRID) [PMID 31871319]; RND3 (BioGRID) [PMID 31871319]; RNF167 (IntAct/BioGRID) [PMID 26186194, 28514442, 33961781]; RNF185 (BioGRID) [PMID 32614325, 32738194, 33961781]; RNF4 (BioGRID) [PMID 29180619]; RNF5 (BioGRID) [PMID 33961781]; RPL38 (BioGRID) [PMID 22939629]; RPL5 (BioGRID) [PMID 35271311]; RPN1 (BioGRID) [PMID 34079125]; RPN2 (BioGRID) [PMID 34079125]; RPS10P5 (BioGRID) [PMID 22939629]; RPS16 (BioGRID) [PMID 35271311]; RRBP1 (BioGRID) [PMID 22939629]; RUFY1 (BioGRID) [PMID 36282215]; RYBP (IntAct/BioGRID) [PMID 34316702].
SRPRB interacts with S100A10 (BioGRID) [PMID 22939629]; SAR1B (IntAct/BioGRID) [PMID 26186194, 28514442, 33961781]; SARNP (BioGRID) [PMID 22939629]; SBDS (BioGRID) [PMID 22939629]; SCAMP3 (BioGRID) [PMID 22939629]; SCO2 (BioGRID) [PMID 22939629]; SEC61A1 (BioGRID) [PMID 24981860]; SEC61B (BioGRID) [PMID 34079125, 35271311]; SEC62 (BioGRID) [PMID 34079125]; SEC63 (BioGRID) [PMID 33957083]; SF1 (BioGRID) [PMID 22939629]; SF3B4 (BioGRID) [PMID 22939629]; SLC12A7 (BioGRID) [PMID 33961781]; SLC16A1 (BioGRID) [PMID 24981860]; SLC1A5 (BioGRID) [PMID 24981860]; SMPD2 (BioGRID) [PMID 26186194]; SNRPC (BioGRID) [PMID 22939629]; SNX3 (BioGRID) [PMID 22939629]; SPR (BioGRID) [PMID 22939629]; SPRTN (BioGRID) [PMID 33567341]; SPSB2 (BioGRID) [PMID 33961781]; SPSB4 (BioGRID) [PMID 33961781]; SPTLC1 (BioGRID) [PMID 24981860]; SRP19 (BioGRID) [PMID 35271311]; SRP54 (BioGRID) [PMID 35271311].
SRPRB interacts with SRP68 (BioGRID) [PMID 35271311]; SRP72 (BioGRID) [PMID 35271311]; SRP9 (BioGRID) [PMID 35271311]; SRPRA (IntAct/BioGRID) [PMID 26186194, 26344197, 26496610, 28514442, 33961781, 35271311]; SSR1 (BioGRID) [PMID 34079125]; ST7 (BioGRID) [PMID 29395067]; STAU1 (BioGRID) [PMID 23125841, 36232890]; STT3B (IntAct) [PMID 35384245]; STX18 (IntAct/BioGRID) [PMID 26186194, 28514442, 33961781, 35271311]; STX5 (IntAct/BioGRID) [PMID 26186194, 28514442, 35271311]; STX8 (IntAct/BioGRID) [PMID 26186194, 28514442, 33961781, 35271311]; STYXL1 (IntAct) [PMID 17353931]; SUGP1 (BioGRID) [PMID 22939629]; SYVN1 (BioGRID) [PMID 31056421]; TAGLN (BioGRID) [PMID 22939629]; TARDBP (BioGRID) [PMID 22939629]; TBC1D32 (BioGRID) [PMID 32060556]; TCTN2 (IntAct/BioGRID) [PMID 26638075]; TCTN3 (IntAct/BioGRID) [PMID 26638075]; TECR (BioGRID) [PMID 24981860]; TENT5A (IntAct/BioGRID) [PMID 26496610]; TES (BioGRID) [PMID 28378594]; TGOLN2 (IntAct/BioGRID) [PMID 29568061, 35696571]; THEM6 (IntAct/BioGRID) [PMID 26186194, 28514442, 33961781]; TIMM29 (IntAct/BioGRID) [PMID 28514442].
SRPRB interacts with TIPARP (BioGRID) [PMID 35439318]; TM9SF1 (BioGRID) [PMID 33961781]; TMBIM1 (BioGRID) [PMID 22939629]; TMED10 (BioGRID) [PMID 35271311]; TMED2 (BioGRID) [PMID 26344197]; TMED4 (BioGRID) [PMID 22939629]; TMEM106B (BioGRID) [PMID 33545068]; TMEM216 (IntAct/BioGRID) [PMID 26638075]; TMEM259 (BioGRID) [PMID 26186194, 32738194, 33961781]; TMEM63B (IntAct/BioGRID) [PMID 26496610]; TMEM65 (BioGRID) [PMID 22939629]; TMT1A (BioGRID) [PMID 34079125]; TMX2 (IntAct/BioGRID) [PMID 26186194, 28514442, 33961781]; TNFRSF14 (IntAct) [PMID 17353931]; TOMM40 (BioGRID) [PMID 22939629]; TRIM32 (IntAct/BioGRID) [PMID 26186194, 28514442, 33961781]; TRIM67 (BioGRID) [PMID 36215168]; TSC22D1 (IntAct/BioGRID) [PMID 17353931]; TTC1 (IntAct/BioGRID) [PMID 26186194, 28514442, 33961781]; TUBA1C (IntAct/BioGRID) [PMID 26496610]; TYRO3 (IntAct/BioGRID) [PMID 35384245]; UBC (BioGRID) [PMID 28190767]; UBE2L3 (BioGRID) [PMID 22939629]; UBE2M (BioGRID) [PMID 35271311]; UBE2Q1 (IntAct/BioGRID) [PMID 28514442].
SRPRB interacts with UBE3A (IntAct/BioGRID) [PMID 26186194, 28514442, 33961781]; UBE4B (BioGRID) [PMID 22939629]; UBL4A (BioGRID) [PMID 22939629, 23246001]; UCHL3 (BioGRID) [PMID 30559450]; UPK3BL1 (BioGRID) [PMID 26186194]; UQCRC1 (IntAct/BioGRID) [PMID 17353931]; USP14 (IntAct/BioGRID) [PMID 19615732]; USP16 (IntAct/BioGRID) [PMID 28514442]; USP19 (IntAct/BioGRID) [PMID 19615732]; USP50 (IntAct/BioGRID) [PMID 19615732]; VAPA (BioGRID) [PMID 35271311]; VAV1 (BioGRID) [PMID 32203420]; VDAC3 (BioGRID) [PMID 22939629]; VHL (IntAct) [PMID 17353931]; VIRMA (BioGRID) [PMID 29507755]; VRK2 (IntAct/BioGRID) [PMID 26186194, 28514442, 33961781]; WDR5 (BioGRID) [PMID 33022573]; WWOX (BioGRID) [PMID 30619736]; ZRANB1 (BioGRID) [PMID 35944360].
SRPRB is in a complex with SRPRA (IntAct) [PMID 10859309, 14681455].